negative regulation of L-glutamine biosynthetic process
Canis lupus familiaris, Gene Ontology annotations

Any process that stops, prevents or reduces the frequency, rate or extent of L-glutamine biosynthesis.

Identifier: GO:0062133
Parent terms: is a negative regulation of small molecule metabolic process; is a regulation of L-glutamine biosynthetic process; is a negative regulation of amino acid biosynthetic process
Regulates: negatively regulates L-glutamine biosynthetic process
Aspect: biological process
Evidence codes: IEA electronic annotation

Genes annotated directly (2):
- ATCAY (ATCAY kinesin light chain interacting caytaxin): involved in, IEA
- GLS (glutaminase): involved in, IEA
